Organism: Macaca mulatta
Source: Gene Ontology annotations
Aspect: cellular component
Evidence codes: IBA biological aspect of ancestor; IEA electronic annotation; ISS sequence or structural similarity

Genes annotated directly (9):
- DNM1L (dynamin 1 like): is active in, IBA | colocalizes with, IEA
- DPP9 (dipeptidyl peptidase 9): part of, IEA
- GAS2L1 (growth arrest specific 2 like 1): colocalizes with, ISS
- GAS2L2 (growth arrest specific 2 like 2): colocalizes with, ISS
- KIF2A (kinesin family member 2A): is active in, IBA | colocalizes with, IEA
- MID2 (midline 2): located in, IEA | colocalizes with, IBA; IEA
- TPPP (tubulin polymerization promoting protein): colocalizes with, IBA; IEA
- TPPP2 (tubulin polymerization promoting protein family member 2): colocalizes with, IBA
- TPPP3 (tubulin polymerization promoting protein family member 3): colocalizes with, IBA

Genes annotated directly: is active in, IBA (43):
AKNAD1 CDK2AP2 DCDC2 DCDC2B DCDC2C DNM1 DNM3 KIF12 KIF13A KIF13B KIF15 KIF16B KIF19 KIF1A KIF1B KIF1C KIF20A KIF20B KIF21A KIF21B KIF22 KIF23 KIF24 KIF25 KIF27
KIF2B KIF2C KIF3A KIF3B KIF3C KIF5A KIF5B KIF5C KIF6 KIF7 KIFC1 KIFC2 MACF1 MTCL1 MTCL3 MX1 MX2 OPA1

Genes annotated directly: located in, IEA | is active in, IBA (5):
DNM2 TUBE1 MAP6 TUBB FSD1

Genes annotated directly: is active in, IBA | located in, IEA (21):
A0A1D5QZ85, AKNA, CCDC66, CENPE, DRC4, KIF14, KIF9, LOC710110, MAP1A, MAP1B, MAP1S, MAP6D1, MTCL2, RADIL, TUBAL3, TUBB1, TUBB2B, TUBB3, TUBB4A, TUBB6, TUBD1

Genes annotated directly: located in, IEA (66):
- KATNAL1 (katanin catalytic subunit A1 like 1)
- TUBG1 (tubulin gamma 1)
- DYNC1H1 (dynein cytoplasmic 1 heavy chain 1)
- CSPP1 (centrosome and spindle pole associated protein 1)
- SPAST (spastin)
- SARM1 (sterile alpha and TIR motif containing 1)
- CAMSAP3 (calmodulin regulated spectrin associated protein family member 3)
- EML1 (EMAP like 1)
- TUBB4B (tubulin beta 4B class IVb)
- CCT4 (chaperonin containing TCP1 subunit 4)
- TCP1 (t-complex 1)
- MAP2
- MAPRE1
- KIF11 (kinesin family member 11)
- MAPT
- SEPTIN9 (septin 9)
- FHDC1 (FH2 domain containing 1)
- ATAT1 (alpha tubulin acetyltransferase 1)
- TUBA3E (tubulin alpha 3e)
- MAP2K2 (mitogen-activated protein kinase kinase 2)
- SIRT2 (sirtuin 2)
- CDK5RAP2 (CDK5 regulatory subunit associated protein 2)
- CAPN6 (calpain 6)
- ARHGEF2 (Rho/Rac guanine nucleotide exchange factor 2)
- TUBA4A (tubulin alpha 4a)
- CCT3 (chaperonin containing TCP1 subunit 3)
- TUBA8 (tubulin alpha 8)
- TPX2
- POLB (DNA polymerase beta)
- KATNAL2 (katanin catalytic subunit A1 like 2)
- NUSAP1 (nucleolar and spindle associated protein 1)
- MAP3K11 (mitogen-activated protein kinase kinase kinase 11)
- DLG1 (discs large MAGUK scaffold protein 1)
- TUBA1B (tubulin alpha 1b)
- TCP11L1 (t-complex 11 like 1)
- EML4 (EMAP like 4)
- KATNB1 (katanin regulatory subunit B1)
- LOC707215 (tubulin alpha-3 chain)
- TUBG2 (tubulin gamma 2)
- CAMSAP2 (calmodulin regulated spectrin associated protein family member 2)
- CEP57 (centrosomal protein 57)
- DYNC1I2 (dynein cytoplasmic 1 intermediate chain 2)
- MID1 (midline 1)
- ASPM (assembly factor for spindle microtubules)
- CCT2 (chaperonin containing TCP1 subunit 2)
- NAV3 (neuron navigator 3)
- CAMSAP1 (calmodulin regulated spectrin associated protein 1)
- NDRG1 (N-myc downstream regulated 1)
- WDR47 (WD repeat domain 47)
- DCTN1 (dynactin subunit 1)
- CCT7 (chaperonin containing TCP1 subunit 7)
- MTA1 (metastasis associated 1)
- CFAP100 (cilia and flagella associated protein 100)
- BEX4 (brain expressed X-linked 4)
- IQGAP1 (IQ motif containing GTPase activating protein 1)
- CCT8 (chaperonin containing TCP1 subunit 8)
- CCT5 (chaperonin containing TCP1 subunit 5)
- TUBA1A (tubulin alpha 1a)
- MAP4
- DYNC2H1 (dynein cytoplasmic 2 heavy chain 1)
- MAP7D2 (MAP7 domain containing 2)
- SHTN1 (shootin 1)
- LRPPRC (leucine rich pentatricopeptide repeat containing)
- HDAC6 (histone deacetylase 6)
- CCT6A (chaperonin containing TCP1 subunit 6A)
- TTL (tubulin tyrosine ligase)

Genes annotated directly: is active in, IEA (5):
- MAPRE2
- TTLL1 (TTL family tubulin polyglutamylase complex subunit L1)
- TPGS1 (tubulin polyglutamylase complex subunit 1)
- TPGS2 (tubulin polyglutamylase complex subunit 2)
- MATCAP1

Genes annotated directly: colocalizes with, IEA (6):
- SYBU (syntabulin)
- HSPH1 (heat shock protein family H (Hsp110) member 1)
- APC (APC regulator of WNT signaling pathway)
- MAPRE3
- TOGARAM1 (TOG array regulator of axonemal microtubules 1)
- CDK5RAP3 (CDK5 regulatory subunit associated protein 3)

Further genes annotated to more specific terms (151):
A0A1D5QK65, A0A5F8A6J7, ABRAXAS2, APC2, ARHGAP18, AURKA, AURKB, BBLN, BCL10, BICD1, BOD1, CALM1, CALM2, CALM3, CCDC57, CCSAP, CDK1, CENPV, CEP162, CEP295, CEP57L1, CFAP107, CFAP126, CFAP144, CFAP161,
CFAP20, CFAP210, CFAP276, CFAP45, CFAP52, CFAP68, CFAP77, CFAP90, CFAP95, CFAP96, CHMP1B, CHMP2A, CHMP2B, CHMP3, CHMP4A, CHMP4B, CHMP4C, CHMP5, CHMP6, CHMP7, CIMAP1C, CIMAP1D, CIMIP2A, CIMIP2B, CIMIP2C,
CKAP5, CLASP1, CLASP2, CLIP1, CLIP2, CLIP3, CLIP4, CLMP, CLTC, CSNK1D, CUL3, CYLD, DCXR, DUSP21, DYNLT1, EFCAB6, EFHB, EFHC1, EFHC2, EML3, ENKD1, ENKUR, F7FQT4, FAM110A, FAM161A,
GRAMD2B, GTSE1, HAUS1, HAUS2, HAUS4, HAUS5, HAUS6, HAUS7, HAUS8, HID1, HNRNPU, IFT70A, KIF18A, KIF18B, KIFAP3, KLHL21, KNSTRN, KNTC1, LOC717978, LOC718515, MAP9, MISP, MNS1, MTUS2, NCKAP5,
NCKAP5L, NME7, NUMA1, PACRG, PAFAH1B1, PIERCE1, PIERCE2, PLK1, PSRC1, RAB11A, RAB3D, REEP1, REEP2, REEP3, REEP4, RIBC1, RIBC2, RMDN1, RMDN2, RMDN3, SAXO1, SCTR, SERP1, SKA1, SKA2,
SKA3, SLAIN1, SLAIN2, SNPH, SPACA9, SPAG5, SPAG8, SPMIP10, SPMIP11, SPMIP6, SPMIP8, SPMIP9, SRPRB, TBCB, TEKT1, TEKT2, TEKT3, TEKT5, TEKTIP1, TM9SF1, TMEM214, TOGARAM2, TPT1, TUBGCP3, ZNF804A,
ZW10

GO term: microtubule
Any of the long, generally straight, hollow tubes of internal diameter 12-15 nm and external diameter 24 nm found in a wide variety of eukaryotic cells; each consists (usually) of 13 protofilaments of polymeric tubulin, staggered in such a manner that the tubulin monomers are arranged in a helical pattern on the microtubular surface, and with the alpha/beta axes of the tubulin subunits parallel to the long axis of the tubule; exist in equilibrium with pool of tubulin monomers and can be rapidly assembled or disassembled in response to physiological stimuli; concerned with force generation, e.g. in the spindle.
Identifier: GO:0005874
Synonyms: microtubuli; microtubulus
Parent terms: is a polymeric cytoskeletal fiber; part of microtubule cytoskeleton
Child terms with annotated genes: spindle microtubule (72); nuclear microtubule (1); cytoplasmic microtubule (96); dendritic microtubule (2); microtubule end (30)
